Organism: Homo sapiens
Source: Harmonizome dataset GeneSigDB Published Gene Signatures
Set type: PubMedID
Association: gene-PubMedID associations by PubMedID of publication reporting gene signature
Measurement: association by data aggregation

Genes (8):
MDM2, PER2, CHD3, CIT, HSPE1, PPP1R2, PPP5C, CASP7

Gene set: 15650054-Table2
Study: PMID:15650054
Link: http://genesigdb.org/genesigdb/signaturedetail.jsp?signatureId=15650054-Table2
